X-linked immunodeficiency with magnesium defect, Epstein-Barr virus infection, and neoplasia
Saccharomyces cerevisiae S288C, Alliance of Genome Resources disease annotations

A T cell deficiency that is characterized by CD4 lymphopenia, severe chronic viral infections, and defective T-lymphocyte activation in males and has material basis in X-linked inheritance of mutations in the gene encoding magnesium transporter-1 (MAGT1).

Identifier: DOID:0080319
Synonyms: XMEN
Parent terms: is a lymphoproliferative syndrome; is a X-linked recessive disease; is a disease of cellular proliferation; is a Epstein-Barr virus infectious disease; is a autoimmune disease; is a lymphopenia; is a combined T cell and B cell immunodeficiency
Evidence codes: IEA electronic annotation

Associated genes (2):
- OST3 (dolichyl-diphosphooligosaccharide--protein glycotransferase OST3): implicated via orthology, IEA based on MAGT1 (Hsa)
- OST6 (dolichyl-diphosphooligosaccharide--protein glycotransferase): implicated via orthology, IEA based on MAGT1 (Hsa)
